Organism: Homo sapiens
Source: miEAA, GO Annotations indirect mature

microRNAs (16):
- hsa-let-7b-5p
- hsa-miR-124-3p
- hsa-miR-151a-5p
- hsa-miR-16-5p
- hsa-miR-186-5p
- hsa-miR-218-5p
- hsa-miR-221-3p
- hsa-miR-24-3p
- hsa-miR-25-3p
- hsa-miR-26b-5p
- hsa-miR-30c-5p
- hsa-miR-31-5p
- hsa-miR-324-3p
- hsa-miR-330-5p
- hsa-miR-615-3p
- hsa-miR-92b-3p

microRNA set: sno(s)RNA-containing ribonucleoprotein complex (GO:0005732)
